Organism: Homo sapiens
Source: DisGeNET, all sources
Class: Disease or Syndrome

Score 0.1 to 0.3 (12):
SLC12A3, SLC26A3, CACNA1D, CLCN2, CLCNKB, NR3C1, HSD11B2, KCNJ5, SCNN1A, SCNN1B, SCNN1G, NARS2

Score below 0.1, mostly text-mined (15):
REN, SLC12A1, ALB, CYP11B1, GAST, INSR, INSRR, KCNJ10, SLC26A4, POMC, SLC12A2, SLC34A1, BSND, SLC4A4, COPD

Disease: Metabolic alkalosis
UMLS: C0220983
